Organism: Homo sapiens
Source: DGIdb

Targets (14):
- APEX1 (apurinic/apyrimidinic endodeoxyribonuclease 1): DTC
- L3MBTL1 (L3MBTL histone methyl-lysine binding protein 1): DTC
- FEN1 (flap structure-specific endonuclease 1): DTC
- POLK (DNA polymerase kappa): DTC
- RPSA (ribosomal protein SA): inhibitor; ChEMBL
- THRB (thyroid hormone receptor beta): DTC
- POLH (DNA polymerase eta): DTC
- RECQL (RecQ like helicase): DTC
- KDM4A (lysine demethylase 4A): DTC
- RACGAP1 (Rac GTPase activating protein 1): DTC
- BAZ2B (bromodomain adjacent to zinc finger domain 2B): DTC
- POLI (DNA polymerase iota): DTC
- POLB (DNA polymerase beta): DTC
- MRPL36 (mitochondrial ribosomal protein L36): inhibitor; ChEMBL

Compound: METHACYCLINE HYDROCHLORIDE
